# BIOCARTA_IGF1MTOR_PATHWAY

Organism: Homo sapiens
Source: MSigDB 2026.2.Hs, BioCarta pathways

Skeletal muscle hypertrophy is regulated via AKT/mTOR pathway. Skeletal muscle atrophies with disuse while with increased use and increased load skeletal muscle exhibits hypertrophy, with an increase in the size of existing muscle fibers. One signaling pathway involved in regulating skeletal muscle atrophy and hypertrophy is the AKT/mTOR pathway. The mTOR pathway activity increases in response to muscle activity during hypertrophy and decreases in activity during atrophy. Blocking this pathway genetically or with the mTOR inhibitor rapamycin blocks hypertrophy and genetic activation of the pathway induces hypertrophy. One agent that promotes muscle hypertrophy is the growth factor IGF-1. IGF-1 activates AKT, GSK-3beta and mTOR to promote hypertrophy. In contrast, the calcineurin pathway is not involved in hypertrophy and is down-regulated by agents such as IGF-1 that promote hypertrophy. Calcineurin may modulate other aspects of muscle function such as the development of slow muscle fibers through transcriptional regulation. These pathways lead to regulation of protein translation, with increased translation apparently acting as a key regulatory point in skeletal muscle hypertrophy. Agents such as IGF-1 that stimulate skeletal muscle hypertrophy may provide treatments for muscle atrophy and wasting.

Members (19):
- RPS6KB1 (ribosomal protein S6 kinase B1)
- EIF2S1 (eukaryotic translation initiation factor 2 subunit alpha)
- IGF1R (insulin like growth factor 1 receptor)
- EIF2B5 (eukaryotic translation initiation factor 2B subunit epsilon)
- PTEN (phosphatase and tensin homolog)
- EIF4EBP1 (eukaryotic translation initiation factor 4E binding protein 1)
- PDK2 (pyruvate dehydrogenase kinase 2)
- MTOR (mechanistic target of rapamycin kinase)
- PDPK1 (3-phosphoinositide dependent protein kinase 1)
- AKT1 (AKT serine/threonine kinase 1)
- GSK3B (glycogen synthase kinase 3 beta)
- PPP2CA (protein phosphatase 2 catalytic subunit alpha)
- PIK3R1 (phosphoinositide-3-kinase regulatory subunit 1)
- INPPL1 (inositol polyphosphate phosphatase like 1)
- EIF4E (eukaryotic translation initiation factor 4E)
- PIK3CA (phosphatidylinositol-4,5-bisphosphate 3-kinase catalytic subunit alpha)
- IGF1 (insulin like growth factor 1)
- EIF2S2 (eukaryotic translation initiation factor 2 subunit beta)
- EIF2S3 (eukaryotic translation initiation factor 2 subunit gamma)
